NNC 26-9100
Homo sapiens, Probes & Drugs

Targets (38):
- ADRA1A (adrenoceptor alpha 1A): biochemical pActivity 6.29
- ADRA1B (adrenoceptor alpha 1B): biochemical pActivity 5.69
- ADRA1D (adrenoceptor alpha 1D): biochemical pActivity 5.77
- ADRA2A (adrenoceptor alpha 2A): biochemical pActivity 6.75; cellular pActivity 5.55
- ADRA2B (adrenoceptor alpha 2B): biochemical pActivity 6.29
- ADRA2C (adrenoceptor alpha 2C): biochemical pActivity 6.27
- AGTR1 (angiotensin II receptor type 1): cellular pActivity 5.32
- ALOX12 (arachidonate 12-lipoxygenase, 12S type): biochemical pActivity 4.4
- APLNR (apelin receptor): cellular pActivity 5.39
- CHRM1 (cholinergic receptor muscarinic 1): biochemical pActivity 5.59
- CHRM5 (cholinergic receptor muscarinic 5): biochemical pActivity 6.31
- DRD1 (dopamine receptor D1): biochemical pActivity 5.76
- DRD3 (dopamine receptor D3): biochemical pActivity 6.19
- DRD5 (dopamine receptor D5): biochemical pActivity 5.7
- FFP: biochemical pActivity 4.65
- FPR1 (formyl peptide receptor 1): cellular pActivity 5.46
- GBA1 (glucosylceramidase beta 1): biochemical pActivity 6.19
- GPR119 (G protein-coupled receptor 119): cellular pActivity 5.48
- GPR183 (G protein-coupled receptor 183): cellular pActivity 5.48
- GPR35 (G protein-coupled receptor 35): cellular pActivity 5.22
- GPR65 (G protein-coupled receptor 65): cellular pActivity 5.6
- HRH1 (histamine receptor H1): biochemical pActivity 6.19
- HRH3 (histamine receptor H3): biochemical pActivity 6.98
- HTR1B (5-hydroxytryptamine receptor 1B): biochemical pActivity 5.98
- HTR2A (5-hydroxytryptamine receptor 2A): biochemical pActivity 6.69
- HTR2C (5-hydroxytryptamine receptor 2C): biochemical pActivity 6.6
- HTR5A (5-hydroxytryptamine receptor 5A): biochemical pActivity 5.81
- HTR6 (5-hydroxytryptamine receptor 6): biochemical pActivity 5.88
- HTR7 (5-hydroxytryptamine receptor 7): biochemical pActivity 5.81
- MAPT (microtubule associated protein tau): biochemical pActivity 5.05
- OPRK1 (opioid receptor kappa 1): biochemical pActivity 5.95
- RORC (RAR related orphan receptor C): biochemical pActivity 4.9
- SLC6A2 (solute carrier family 6 member 2): biochemical pActivity 6.21
- SLC6A3 (solute carrier family 6 member 3): biochemical pActivity 6.53
- SLC6A4 (solute carrier family 6 member 4): biochemical pActivity 6.68
- SSTR2 (somatostatin receptor 2): cellular pActivity 5.9
- SSTR4 (somatostatin receptor 4): biochemical pActivity 7.77; cellular pActivity 7.55
- TMEM97 (transmembrane protein 97): biochemical pActivity 6.82
